PAX8 (Homo sapiens): relations recorded in curated interaction databases

PAX8 interacts with ANXA7 (IntAct/BioGRID) [PMID 20195357]; ARID1A (IntAct/BioGRID) [PMID 35140242]; ARID1B (IntAct/BioGRID) [PMID 35140242]; ATXN1 (IntAct/BioGRID) [PMID 35140242]; ATXN1L (IntAct/BioGRID) [PMID 35140242]; AURKA (BioGRID) [PMID 31391550]; BCL7C (IntAct/BioGRID) [PMID 35140242]; BCL9 (IntAct/BioGRID) [PMID 35140242]; BCOR (IntAct/BioGRID) [PMID 35140242]; CDK3 (IntAct/BioGRID) [PMID 32296183]; CHD7 (IntAct/BioGRID) [PMID 35140242]; CHUK (IntAct/BioGRID) [PMID 21988832]; CIC (IntAct/BioGRID) [PMID 35140242]; CIT (IntAct/BioGRID) [PMID 35140242]; CKB (IntAct/BioGRID) [PMID 35140242]; CLSTN1 (IntAct) [PMID 20195357]; CPVL (IntAct/BioGRID) [PMID 35140242]; CREBBP (IntAct/BioGRID) [PMID 35140242]; CXCL9 (IntAct/BioGRID) [PMID 21988832]; DCAF7 (IntAct/BioGRID) [PMID 35140242]; DNTTIP1 (IntAct/BioGRID) [PMID 35140242]; DOK4 (IntAct/BioGRID) [PMID 32296183]; DPF1 (IntAct/BioGRID) [PMID 35140242]; DPF2 (IntAct/BioGRID) [PMID 35140242]; EP300 (IntAct/BioGRID/HPRD) [PMID 10924503, 35140242].
PAX8 interacts with ETV6 (BioGRID) [PMID 33961781]; FBRSL1 (IntAct/BioGRID) [PMID 35140242]; FBXO3 (BioGRID) [PMID 31391550]; FLOT1 (IntAct/BioGRID) [PMID 35140242]; FOXP1 (IntAct/BioGRID) [PMID 33961781, 35140242]; FOXP4 (IntAct/BioGRID) [PMID 35140242]; GCM2 (IntAct/BioGRID) [PMID 32296183]; GPS2 (IntAct/BioGRID) [PMID 35140242]; GSE1 (IntAct/BioGRID) [PMID 35140242]; HAL (IntAct/BioGRID) [PMID 35140242]; HIVEP1 (IntAct/BioGRID) [PMID 35140242]; HMG20A (IntAct/BioGRID) [PMID 35140242]; HMG20B (IntAct/BioGRID) [PMID 35140242]; HNF1A (BIND) [PMID 14988562]; HNF1B (BioGRID) [PMID 35140242]; HNF4A (BIND) [PMID 14988562]; HNRNPUL1 (IntAct/BioGRID) [PMID 35140242]; HOXB9 (IntAct/BioGRID) [PMID 35140242]; HOXC8 (IntAct/BioGRID) [PMID 32296183]; HOXC9 (IntAct/BioGRID) [PMID 32296183]; HSPA1A (IntAct) [PMID 20195357]; HSPA1B (IntAct) [PMID 20195357]; ID2 (HPRD) [PMID 11134340, 18437010]; IL3 (IntAct) [PMID 33179750]; IL36A (IntAct) [PMID 33179750].
PAX8 interacts with ILF2 (BioGRID) [PMID 31391550]; IRF2BP1 (IntAct/BioGRID) [PMID 35140242]; KDM2B (IntAct/BioGRID) [PMID 35140242]; KDM6A (IntAct/BioGRID) [PMID 35140242]; KMT2C (IntAct/BioGRID) [PMID 35140242]; KMT2D (IntAct/BioGRID) [PMID 35140242]; LDB1 (IntAct/BioGRID) [PMID 35140242]; LONRF1 (IntAct/BioGRID) [PMID 32296183]; LYAR (BioGRID) [PMID 31391550]; MAML1 (IntAct/BioGRID) [PMID 35140242]; MEF2D (IntAct/BioGRID) [PMID 35140242]; MIDEAS (IntAct/BioGRID) [PMID 35140242]; MKRN2 (BioGRID) [PMID 31391550]; MNX1 (IntAct/BioGRID) [PMID 35140242]; MORC4 (IntAct/BioGRID) [PMID 35140242]; NCL (IntAct) [PMID 20195357]; NCOA2 (IntAct/BioGRID) [PMID 35140242]; NCOA3 (IntAct/BioGRID) [PMID 35140242]; NCOR1 (IntAct/BioGRID) [PMID 35140242]; NCOR2 (IntAct/BioGRID) [PMID 35140242]; NFIA (IntAct/BioGRID) [PMID 35140242]; NFIB (IntAct/BioGRID) [PMID 35140242]; NFIC (IntAct/BioGRID) [PMID 35140242]; NFIX (IntAct/BioGRID) [PMID 35140242]; NIPBL (IntAct/BioGRID) [PMID 35140242].
PAX8 interacts with NKX2-1 (BioGRID/HPRD) [PMID 12441357]; NKX2-4 (IntAct/BioGRID) [PMID 35140242]; NR2C2 (IntAct/BioGRID) [PMID 35140242]; PARP1 (BioGRID) [PMID 31391550]; PAX2 (BioGRID) [PMID 33961781]; PAX5 (BioGRID) [PMID 33961781, 35140242]; PAXIP1 (IntAct/BioGRID) [PMID 35140242]; PBRM1 (IntAct/BioGRID) [PMID 35140242]; PCGF1 (IntAct/BioGRID) [PMID 35140242]; PCGF5 (IntAct/BioGRID) [PMID 35140242]; PKM (IntAct/BioGRID) [PMID 21988832]; POU2AF1 (IntAct/BioGRID) [PMID 20211142]; PROSER1 (IntAct/BioGRID) [PMID 35140242]; PRR12 (IntAct/BioGRID) [PMID 35140242]; PRRC2B (IntAct/BioGRID) [PMID 35140242]; PYGO2 (IntAct/BioGRID) [PMID 35140242]; QSER1 (IntAct/BioGRID) [PMID 35140242]; RB1 (IntAct/BioGRID) [PMID 21602887]; RBBP5 (IntAct/BioGRID) [PMID 35140242]; RPLP2 (IntAct) [PMID 20195357]; RSBN1 (IntAct) [PMID 20195357]; SAE1 (IntAct/BioGRID) [PMID 32296183]; SATB2 (IntAct/BioGRID) [PMID 35140242]; SERINC1 (IntAct/BioGRID) [PMID 20195357]; SKP2 (BioGRID) [PMID 31391550].
PAX8 interacts with SMAD3 (HPRD) [PMID 14623893]; SMAD4 (IntAct) [PMID 27107012]; SMARCA2 (IntAct/BioGRID) [PMID 35140242]; SMARCD1 (IntAct/BioGRID) [PMID 35140242]; SMARCD2 (IntAct/BioGRID) [PMID 35140242]; SS18L1 (IntAct/BioGRID) [PMID 32296183]; SSBP3 (IntAct/BioGRID) [PMID 35140242]; TET2 (IntAct/BioGRID) [PMID 35140242]; TLE1 (IntAct/BioGRID) [PMID 35140242]; TLE3 (IntAct/BioGRID) [PMID 35140242]; TLE4 (IntAct/BioGRID) [PMID 35140242]; TLE5 (IntAct/BioGRID) [PMID 32296183, 35140242]; TMA16 (IntAct) [PMID 20195357]; TNFSF14 (IntAct) [PMID 33179750]; TRPS1 (IntAct/BioGRID) [PMID 35140242]; UNK (IntAct) [PMID 20195357]; WBP2 (HPRD) [PMID 14531730]; ZEB2 (IntAct/BioGRID) [PMID 35140242]; ZFHX4 (IntAct/BioGRID) [PMID 35140242]; ZNF521 (BioGRID) [PMID 33961781]; ZNF608 (IntAct/BioGRID) [PMID 35140242]; ZNF609 (IntAct/BioGRID) [PMID 35140242]; ZNF644 (IntAct/BioGRID) [PMID 35140242]; ZNF703 (IntAct/BioGRID) [PMID 35140242].